# ZNF326 (zinc finger protein 326)

Organism: Homo sapiens
Source: ChEA3 tissue library, pancreas
Content: genes co-expressed with the factor in samples of this tissue

Co-expressed genes (300):
RBM25, RBBP6, CHD2, CCAR1, RSRC2, EP400P1, SRRM1, PRPF38B, IFT54, ARID4A, FNBP4, NCBP3, PPIG, SRSF11, OR4A14P, RUFY2, TCERG1, ANKHD1, BCLAF3, PRRC2C, SREK1, BAZ2B, USP42, PNN, FAM229A,
WHAMM, GPATCH8, UPF3A, VPS13B, HTN3, PRDM2, NSRP1, REV1, UBE2Q2P1, CENPC, PACRGL, RPGR, KMT2E, CLIP1, NECTIN4-AS1, ZNG1F, CTB-159G17.3, PER2, ZC3H8, MAB21L3, SKINT1L, WFDC11, GOLGA6L5P, AC090154.1, AC004824.1,
AC004824.2, ATP9B, RP11-749H20.3, HSPBAP1, EFCAB5, CEP95, OGA, TRIM33, AL354828.2, RP11-44D5.1, RP11-347C12.1, ZNF552, SETD2, AC008565.1, NEMF, SERBP1P3, SPEN, HYAL4, ZRSR2P1, DDX50P1, AC010287.1, MAPKAPK5, ZNF292, CEP83, CTD-2583A14.11,
RP11-526A4.1, YTHDC1, ZC3H6, SLFN12L, PHIP, AC005086.2, MDM4, RPL5P4, RP11-449H3.3, JMJD1C, BMS1P1, XPNPEP3, C3orf62, SLTM, PCF11, PGM5P2, NAA16, KMT2C, PCDHGA8, AC006978.6, BPTF, AC131263.1, FCAR, INSL6, RP11-536C10.3,
ZMYM5, AC009060.1, SLC38A6, IZUMO2, CCT6A3P, BRD4, PROCA1, KMT2A, TAC4, AL023875.1, AL365202.1, GATAD2B, EEF1DP3, ATXN7, POU2F1, LHFPL5, HMGN1P8, RP4-701O16.5, ATAD2B, LRRFIP1, CENATAC, RP11-159D12.5, AL596220.1, KIF27, HTR3B,
MPV17L, CHD1, AL691477.1, AC023283.1, ANKRD12, INO80D, ITSN2, SAFB2, EPC1, ZFC3H1, ADAMTSL3, BMS1P4, REL, RP11-437B10.1, ZNF789, AP002962.1, RP11-57K17.1, SRSF4, AC093826.1, YWHAQP5, ZNF814, IL40, LRRC37B, RP11-229P13.2, NPIPB4,
AMD1P4, SEPTIN7P2, RP11-504P24.3, POU5F2, EP300, BDP1, RGS17P1, AC092933.4, CCDC66, AC159540.14, METTL22, ANKDD1A, SFPQ, KLF3P1, SPINK9, SFSWAP, TPRXL, TYW5, ORC4, AL645728.1, NSRP1P1, RP11-162G10.1, NEK5, AC007347.1, DRC9,
RP11-454F8.2, EFCAB3, AC136289.1, RP5-1198O20.5, AHI1, CCDC150, ZNF490, CHD7, SHPRH, PTGES3L, GSG1, RP11-274B21.1, CCNL1, ASH1L, TBC1D8B, GPR82, ZNF829, NKTR, IQCF3, PARGP1, AC004953.1, USP8, LRRFIP1P1, BOD1L1, RP11-570L14.1,
NPIPB15, PRSS48, LRP2BP, AP006285.1, AP006285.2, ATP6V0A2, CEP295, NUCLEOLINP1, CD163, ZNF383, RP11-644F5.10, RP11-332O19.2, ZNF480, YLPM1, KCNMB3, LRRC37A3, GPATCH2L, RPS4XP5, AC004893.10, ATG14, RP11-47I22.4, BLOC1S6, AC073052.1, ZNF716, CTC-281F24.3,
PHF21A, MIPOL1, ASB15, ZNF8, SPATA6L, RP11-1023L17.1, ZNF233, BRD7P4, LUC7L3, UGT2A1, RNPC3, FCRL5, HMGN1P15, PTBP2, DCAF4L1, PTPN2, RNF32, RBM26, RBM33, C2orf92, RP11-573M3.3, ZNF554, ZC3H14, MTRNR2L10, AC005077.8,
EPB41L4A, ZNF674, SFT2D2, RP5-1041C10.3, MASP2, TMEM52B, CCDC150P1, SLC24A1, STKLD1, DMTF1, MARK3, ANKRD26, RP11-226E21.4, ZNF430, ACER1, NUBPL, FRG1HP, NBPF11, USP49, DYNC2I1, TRIM52, EFCAB6, MTND2P28, ZNF724, RP11-30B1.1,
TGS1, BTBD18, AL353898.1, DUSP28, ZSCAN30, STK3, ZNF827, CH17-5A7.1, GJB7, ANKRD36B, ZNF154, MYSM1, AC009120.3, CTB-134H23.3, USF3, CASP8AP2, CCDC146, BRCC3P1, RP3-453I5.2, PA2G4P4, RP1-76C18.1, ESR2, RP11-419C5.2, ERICH1, THOC1
